Organism: Drosophila melanogaster
Source: Gene Ontology annotations
Aspect: molecular function
Evidence codes: IMP mutant phenotype; ISS sequence or structural similarity

Genes annotated directly (2):
- FIG4 (FIG4 phosphoinositide 5-phosphatase): enables, ISS
- Ocrl (Oculocerebrorenal syndrome of Lowe): enables, IMP PMID:21658948

Further genes annotated to more specific terms (12):
CG6805, INPP5E, CG3632, Pten, Synj, CG9784, mtm, CG6051, CG6707, Mtmr6, EDTP, CG42271

GO term: phosphatidylinositol bisphosphate phosphatase activity
Catalysis of the reaction: 1-phosphatidyl-1D-myo-inositol bisphosphate + H2O = phosphatidylinositol phosphate + phosphate.
Identifier: GO:0034593
Synonyms: phosphatidyl-inositol-bisphosphate phosphatase activity
Parent terms: is a phosphatidylinositol phosphate phosphatase activity
Child terms with annotated genes: phosphatidylinositol-3,4-bisphosphate phosphatase activity (2); phosphatidylinositol-3,5-bisphosphate phosphatase activity (6); phosphatidylinositol-4,5-bisphosphate phosphatase activity (6)
